Gene set: homeostasis/metabolism phenotype (part 2 of 2)
Species: Mus musculus (genes given as human orthologs)
Database: Harmonizome dataset MPO Gene-Phenotype Associations
Link: http://www.informatics.jax.org/searches/Phat.cgi?id=MP:0005376
Set type: phenotype
Association: gene-phenotype associations from phenotyping studies of knockout mice
Measurement: association by various assays depending on phenotype

Genes, continued:
LRP5, LRP6, LRPAP1, LRRC4C, LRRK1, LRRK2, LRRN3, LRRTM1, LTA, LTB, LTB4R, LTB4R2, LTBP1, LTF, LUM, LUZP1, LY6E, LYN, LYNX1, LYPD3, LYST, LYZ, LZTR1, M1AP, M6PR,
MACROD2, MAD2L2, MAF, MAFA, MAFB, MAGED1, MAGEL2, MALRD1, MAN1A2, MAN2A1, MAN2B1, MAN2C1, MAOA, MAOB, MAP1B, MAP2K2, MAP3K1, MAP3K12, MAP3K14, MAP3K2, MAP3K4, MAP3K5, MAP3K6, MAP3K7, MAP3K8,
MAP4K5, MAPK1, MAPK10, MAPK13, MAPK14, MAPK6, MAPK7, MAPK8, MAPK8IP1, MAPK8IP3, MAPK9, MAPKAPK2, MAPKBP1, MAPRE3, MARCHF5, MARCHF7, MARCHF9, MARK2, MARK3, MARK4, MAS1, MASP2, MAT1A, MAVS, MB,
MBD4, MBD5, MBOAT4, MBOAT7, MBP, MBTPS1, MC2R, MC3R, MC4R, MC5R, MCAM, MCF2L, MCHR1, MCM8, MCM9, MCOLN1, MCPH1, MCU, MDC1, MDH1, MDK, MDM2, MDM4, ME1, MECOM,
MECP2, MED1, MED11, MED31, MEFV, MEGF8, MEIOB, MEN1, MEP1A, MEP1B, MERTK, MEX3C, MFAP2, MFSD2A, MGAM, MGAT2, MGAT3, MGAT4A, MGAT4B, MGAT5, MGAT5B, MGLL, MGMT, MGP, MGRN1,
MIA2, MIA3, MIB1, MIB2, MIER1, MIF, MIGA2, MINDY1, MIR122, MIR143, MIR144, MIR184, MIR192, MIR22, MIR375, MIR378A, MIR451A, MITF, MKKS, MKS1, MLH1, MLKL, MLXIPL, MLYCD, MME,
MMP1, MMP11, MMP12, MMP13, MMP17, MMP19, MMP2, MMP3, MMP7, MMP9, MMUT, MN1, MOCS1, MOCS2, MOGAT2, MORF4L1, MPG, MPIG6B, MPL, MPO, MPST, MPV17, MPZL3, MRAP2, MRC1,
MRE11, MRPL54, MRPS5, MRTFA, MRTFB, MSH2, MSH3, MSI1, MSRA, MST1R, MSTN, MSX1, MT-CO1, MT-ND6, MT3, MTA1, MTA2, MTA3, MTARC2, MTERF2, MTFMT, MTHFD1, MTHFR, MTHFS, MTM1,
MTMR14, MTMR3, MTOR, MTR, MTRF1L, MTRR, MTSS1, MTTP, MUC1, MUC2, MUC5AC, MUC5B, MUS81, MUSK, MUTYH, MXI1, MYBBP1A, MYBL1, MYBPC3, MYC, MYCN, MYD88, MYG1, MYH11, MYH6,
MYH9, MYL12A, MYL2, MYL7, MYLK, MYLK3, MYO10, MYO18B, MYO1E, MYO6, MYO7A, MYOCD, MYOD1, MYOG, MYOZ1, MYOZ2, MYSM1, NACA, NACAD, NACC1, NAGA, NAGK, NAGS, NALCN, NAMPT,
NAPEPLD, NAT1, NAT2, NBEA, NBEAL2, NBN, NCEH1, NCF1, NCKAP1L, NCOA1, NCOA3, NCOA5, NCOA6, NCOR1, NCOR2, NDFIP2, NDN, NDRG1, NDRG4, NDST1, NDST3, NDUFS3, NDUFS4, NDUFS6, NEDD4L,
NEGR1, NEIL1, NEIL3, NEK1, NEK6, NEK8, NENF, NEU1, NEU3, NEU4, NEUROD1, NEUROG3, NF1, NFAT5, NFATC1, NFATC2IP, NFATC3, NFE2L2, NFIB, NFIL3, NFKB1, NFKBIA, NFKBIB, NFKBIZ, NGF,
NGFR, NHEJ1, NHERF1, NHLH2, NHLRC1, NIPSNAP1, NIT1, NKIRAS2, NKX2-1, NKX2-2, NKX2-3, NKX2-5, NKX3-1, NKX6-1, NKX6-3, NLN, NLRC3, NLRP1, NLRP12, NLRP3, NLRP6, NLRX1, NMBR, NMNAT1, NMU,
NMUR1, NMUR2, NNT, NOCT, NOD2, NODAL, NOG, NOL3, NONO, NOS1, NOS2, NOS3, NOTCH2, NOTCH3, NOX1, NOX3, NOX4, NPAS2, NPAS3, NPAS4, NPBWR1, NPC1, NPC1L1, NPC2, NPEPPS,
NPHP3, NPHS1, NPHS2, NPL, NPPA, NPPC, NPR1, NPR2, NPR3, NPRL3, NPSR1, NPTN, NPY1R, NPY2R, NPY4R, NPY5R, NPY6RP, NQO1, NQO2, NR0B1, NR0B2, NR1D1, NR1D2, NR1H2, NR1H3,
NR1H4, NR1I2, NR1I3, NR2C2, NR2F2, NR3C1, NR3C2, NR4A2, NR5A1, NR5A2, NRAS, NRCAM, NRG1, NRIP1, NSDHL, NSMAF, NSUN2, NT5E, NTF3, NTHL1, NTRK2, NTS, NTSR1, NUAK2, NUCB2,
NUMB, NUP133, NUPR1, NXNL1, NXPH4, OASL, OAT, OCA2, OED, OGG1, OGN, OIT3, OLFM1, OLFM4, OLIG3, OLR1, OMA1, OMG, OMP, ONECUT1, OPA1, OPA3, OPN4, OPRD1, OPRK1,
OPRL1, OPRM1, ORAI1, OSBPL8, OSMR, OSR1, OSTM1, OTC, OTX1, OTX2, OVOL1, OXCT1, OXGR1, P2RX4, P2RX6, P2RY1, P2RY12, P2RY13, P2RY2, P4HTM, PABPC4, PACS2, PACSIN1, PAFAH2, PAH,
PAK1IP1, PAM, PANK1, PANX1, PANX2, PAPSS2, PAQR3, PARD3, PARG, PARK7, PARP1, PARP2, PARVA, PARVB, PASK, PAX3, PAX6, PAX8, PAXIP1, PBX1, PBX3, PCBD1, PCCA, PCK1, PCMT1,
PCSK1, PCSK2, PCSK9, PCTP, PCYT1B, PCYT2, PDC, PDCD1LG2, PDE10A, PDE3B, PDE4D, PDE6B, PDE8A, PDE8B, PDGFB, PDGFC, PDGFRA, PDGFRB, PDK4, PDLIM1, PDLIM3, PDLIM7, PDPK1, PDPN, PDS5B,
PDSS2, PDX1, PDYN, PDZK1, PECAM1, PEDS1, PELI1, PEMT, PENK, PEPD, PER1, PER2, PEX1, PEX11A, PEX11B, PEX2, PEX3, PEX7, PF4, PFKL, PFKM, PFN1, PGF, PGLYRP1, PGLYRP2,
PGLYRP3, PGLYRP4, PGR, PHEX, PHF14, PHF20, PHIP, PHKA1, PHOSPHO1, PHOX2A, PHOX2B, PHTF2, PHYH, PHYKPL, PI4K2A, PICALM, PIGR, PIK3C2A, PIK3CA, PIK3CB, PIK3CD, PIK3CG, PIK3R1, PIK3R2, PIKFYVE,
PILRA, PILRB, PIN1, PINK1, PIP4K2B, PIP5K1C, PISD, PITPNA, PITPNM1, PITX2, PITX3, PKD1, PKD1L1, PKD2, PKDCC, PKLR, PKNOX1, PKP2, PLA2G10, PLA2G12B, PLA2G15, PLA2G1B, PLA2G2D, PLA2G3, PLA2G4A,
PLA2G5, PLA2G6, PLAGL2, PLAT, PLAU, PLAUR, PLCB3, PLCD1, PLCE1, PLCG2, PLCL1, PLCL2, PLD1, PLD2, PLEC, PLEK, PLEKHA1, PLEKHM2, PLG, PLIN1, PLIN2, PLIN4, PLIN5, PLK4, PLP1,
PLPP1, PLPP3, PLSCR3, PLTP, PLVAP, PLXNB2, PLXND1, PMAIP1, PMCH, PMS2, PNKD, PNLIP, PNLIPRP2, PNMT, PNN, PNP, PNPLA2, PNPLA6, PNPLA8, PNRC2, PODXL, POFUT2, POLB, POLDIP2, POLG,
POLK, POLL, POMC, POMGNT1, PON1, PON2, PON3, POPDC1, POPDC2, POR, POSTN, POU1F1, POU2F2, POU3F1, POU3F3, POU4F3, PPARA, PPARD, PPARG, PPARGC1A, PPARGC1B, PPBP, PPIA, PPIF, PPM1A,
PPM1D, PPM1K, PPM1L, PPME1, PPP1R13B, PPP1R13L, PPP1R1B, PPP1R3A, PPP1R3B, PPP1R3C, PPP1R9B, PPP2R1A, PPP3CA, PPP3CB, PPP5C, PPT1, PRADC1, PRCP, PRDM4, PRDM6, PRDM9, PRDX1, PRDX2, PRDX6, PREP,
PREX2, PRF1, PRIMA1, PRKAA1, PRKAA2, PRKAB1, PRKAB2, PRKACA, PRKAG1, PRKAG3, PRKAR1A, PRKAR2B, PRKCA, PRKCB, PRKCD, PRKCE, PRKCH, PRKCI, PRKCQ, PRKCZ, PRKDC, PRKG1, PRKN, PRL, PRLH,
PRLHR, PRLR, PRMT1, PRMT2, PRMT3, PRNP, PROC, PROCR, PROKR1, PROKR2, PROP1, PROS1, PROX1, PROZ, PRPSAP2, PRRX1, PRSS50, PRSS8, PSAP, PSEN1, PSPH, PSPN, PTCH1, PTDSS1, PTDSS2,
PTEN, PTF1A, PTGDR2, PTGDS, PTGER1, PTGER2, PTGER3, PTGER4, PTGES, PTGES2, PTGES3, PTGIR, PTGIS, PTGS1, PTGS2, PTH, PTH1R, PTHLH, PTK2, PTK2B, PTN, PTP4A3, PTPN1, PTPN11, PTPN14,
PTPN22, PTPN6, PTPN9, PTPRB, PTPRC, PTPRJ, PTPRN, PTPRN2, PTPRS, PTPRT, PTS, PTTG1, PURA, PVR, PXMP2, PYCARD, PYY, QKI, QTRT1, RAB27A, RAB27B, RAB5C, RABGEF1, RABGGTA, RAC2,
RAD18, RAD21L1, RAD23B, RAD51D, RAD54B, RAD54L, RAE1, RAF1, RAI1, RALGAPA2, RALGDS, RAMP1, RAMP2, RANBP10, RAP1B, RAPGEF1, RAPGEF3, RAPGEF4, RARG, RARRES2, RASA3, RASD1, RASGRF1, RASGRP2, RASIP1,
RASSF1, RASSF5, RASSF9, RB1, RB1CC1, RBFOX3, RBL1, RBM4, RBM4B, RBMS1, RBP1, RBP2, RBP4, RBP7, RC3H1, RCAN1, RCAN2, RDH10, RDH13, RDH16, RDX, REG1B, REG3A, REG3G, REL,
RELB, REN, RENBP, RET, RETN, RETNLB, RETREG3, REV3L, RFX4, RGN, RGPD1, RGS10, RGS16, RGS4, RGS7, RHAG, RHBDD3, RHBDF1, RHBDF2, RHCE, RHCG, RHEB, RHO, RHOB, RIC1,
RICTOR, RIF1, RIGI, RIMS2, RIOX2, RIPK1, RIPK4, RIPPLY3, RLN1, RLN3, RMI1, RNASE10, RNF10, RNF128, RNF169, RNF183, RNF213, RNF7, RNF8, RNLS, ROBO3, ROBO4, ROCK1, ROR1, ROR2,
RORA, RORC, RPE65, RPH3AL, RPL27A, RPL38, RPRD1B, RPS6, RPS6KA2, RPS6KA3, RPS6KA5, RPS6KB1, RRAGA, RRAS, RRM2B, RSAD1, RSAD2, RSBN1, RSPO2, RTEL1, RTN2, RTN4R, RTTN, RUNX1, RUNX2,
RUNX3, RUVBL1, RXFP2, RXRA, RXRB, RYK, RYR1, RYR2, S100A10, S100A9, S1PR1, S1PR3, SAA1, SAFB, SAG, SALL3, SAMD4A, SAMSN1, SAP130, SAR1B, SARM1, SAT1, SATB2, SAV1, SC5D,
SCARB1, SCARB2, SCARF1, SCD, SCG5, SCGB1A1, SCIMP, SCN2A, SCN3A, SCNN1A, SCNN1B, SCNN1G, SCO2, SCP2, SCPEP1, SCT, SCTR, SDC1, SDC3, SDC4, SEC14L2, SEC16B, SEC23B, SEC24A, SEC61A1,
SECISBP2, SELENBP1, SELENOK, SELENOM, SELENON, SELENOP, SELL, SELP, SELPLG, SEMA5B, SENP2, SEPTIN5, SEPTIN8, SERF1A, SERP1, SERPINA10, SERPINA12, SERPINA6, SERPINB1, SERPINB9, SERPINC1, SERPIND1, SERPINE1, SERPINE2, SERPINF2,
SERTAD1, SERTAD2, SESN2, SESN3, SETD1A, SETD2, SETD7, SETMAR, SF1, SFN, SFRP1, SFRP2, SFRP5, SFTPA1, SFTPB, SFTPD, SGCA, SGCD, SGCG, SGK1, SGMS1, SGMS2, SGO2, SGPL1, SGPP1,
SH2B1, SH2B2, SH3BP2, SH3KBP1, SHARPIN, SHH, SHMT1, SHOX2, SIDT2, SIGLEC1, SIGLEC15, SIK3, SIM1, SIRT1, SIRT2, SIRT3, SIRT4, SIRT5, SIRT6, SIRT7, SIX5, SKI, SKIL, SKP2, SLAMF6,
SLC10A2, SLC11A2, SLC12A1, SLC12A2, SLC12A3, SLC12A7, SLC13A1, SLC13A2, SLC13A5, SLC14A1, SLC14A2, SLC15A2, SLC16A1, SLC16A10, SLC16A2, SLC17A5, SLC17A6, SLC18A2, SLC18A3, SLC19A1, SLC19A2, SLC19A3, SLC1A1, SLC1A2, SLC1A3,
SLC1A7, SLC20A1, SLC20A2, SLC22A1, SLC22A12, SLC22A3, SLC22A4, SLC22A5, SLC22A6, SLC22A8, SLC23A1, SLC23A2, SLC24A2, SLC25A13, SLC25A19, SLC25A21, SLC25A23, SLC25A25, SLC25A4, SLC26A1, SLC26A3, SLC26A4, SLC26A6, SLC26A7, SLC27A1,
SLC27A4, SLC27A5, SLC2A1, SLC2A2, SLC2A4, SLC2A8, SLC2A9, SLC30A3, SLC30A4, SLC30A7, SLC30A8, SLC31A1, SLC34A1, SLC34A2, SLC34A3, SLC35C1, SLC35D3, SLC37A4, SLC38A10, SLC39A14, SLC39A2, SLC39A5, SLC3A1, SLC40A1, SLC46A1,
SLC47A1, SLC4A1, SLC4A10, SLC4A11, SLC4A3, SLC4A4, SLC4A5, SLC4A7, SLC4A8, SLC51A, SLC52A2, SLC5A1, SLC5A10, SLC5A2, SLC5A3, SLC5A7, SLC5A8, SLC6A13, SLC6A18, SLC6A19, SLC6A2, SLC6A3, SLC6A4, SLC6A6, SLC6A8,
SLC6A9, SLC7A10, SLC7A11, SLC7A7, SLC7A9, SLC8A1, SLC8A3, SLC9A1, SLC9A3, SLC9A8, SLC9B2, SLCO1B3, SLCO1C1, SLCO2A1, SLITRK1, SLPI, SLX1A, SLX4, SMAD3, SMAD5, SMAD6, SMAD7, SMARCA4, SMARCAL1, SMG1,
SMO, SMOC1, SMPD1, SMPD3, SMTNL1, SMUG1, SMYD2, SNAI2, SNAP25, SNAP47, SNCA, SNCG, SNIP1, SNRPN, SNTA1, SNX5, SOAT1, SOAT2, SOCS1, SOCS2, SOCS3, SOCS7, SOD1, SOD2, SOD3,
SORBS1, SORBS3, SORCS1, SORL1, SORT1, SOS1, SOST, SOSTDC1, SOX10, SOX11, SOX18, SOX2, SOX3, SOX4, SOX5, SOX7, SP7, SPARC, SPART, SPATA22, SPHK1, SPHK2, SPIC, SPINK1, SPINK5,
SPNS1, SPNS2, SPO11, SPON2, SPP1, SPR, SPSB2, SPTA1, SPTB, SPTBN1, SPTLC1, SPTLC2, SQSTM1, SRA1, SREBF1, SREBF2, SRGAP3, SRR, SRSF10, SRSF4, SRXN1, SRY, SS18, SSPN, SSR1,
SST, SSTR1, SSTR2, SSTR4, SSTR5, ST14, ST18, ST3GAL4, ST3GAL5, STAB2, STAG1, STAR, STARD10, STARD3, STARD4, STARD8, STAT1, STAT3, STAT4, STAT5B, STAT6, STC2, STEAP3, STEAP4, STIM1,
STIM2, STING1, STIP1, STK11, STK32A, STK39, STK40, STMN1, STRA6, STUB1, STX11, STX1A, STX4, STXBP3, SUCNR1, SUCO, SULT1E1, SULT2B1, SURF1, SVIL, SYCE1, SYK, SYMPK, SYNC, SYNE1,
SYT1, SYTL1, SYTL4, TAAR1, TAB1, TACR1, TAF4B, TAL1, TALDO1, TAOK2, TBC1D1, TBC1D10A, TBC1D23, TBC1D2B, TBC1D4, TBK1, TBKBP1, TBP, TBX1, TBX19, TBX2, TBX20, TBX21, TBX3, TBX4,
TBX5, TBXA2R, TBXAS1, TBXT, TCAP, TCEA1, TCEAL5, TCEAL9, TCF21, TCF7, TCF7L1, TCF7L2, TCIRG1, TDG, TDO2, TDP1, TDP2, TDRKH, TEC, TERC, TERF2IP, TERT, TET1, TEX15, TF,
TFAP2B, TFCP2L1, TFF1, TFF2, TFF3, TFPI, TFR2, TFRC, TG, TGFB1, TGFB2, TGFB3, TGFBI, TGFBR1, TGFBR2, TGIF1, TGM1, TGM2, TGM3, TH, THBD, THBS1, THBS2, THBS4, THEM5,
THRA, THRB, THRSP, TIAM1, TICAM1, TIE1, TIGAR, TIMP1, TIMP2, TIMP3, TIMP4, TIPARP, TIPE2, TIRAP, TK1, TK2, TLL1, TLR2, TLR3, TLR4, TLR5, TLR7, TLR8, TLX3, TM7SF2,
TM9SF4, TMBIM1, TMBIM6, TMC6, TMEM100, TMEM167A, TMEM38B, TMEM64, TMEM68, TMEM79, TMOD1, TMPRSS15, TMPRSS2, TMPRSS6, TMSB4X, TMTC3, TNC, TNF, TNFAIP1, TNFRSF10A, TNFRSF13B, TNFRSF14, TNFRSF19, TNFRSF1A, TNFRSF1B,
TNFRSF21, TNFRSF9, TNFSF10, TNFSF4, TNIK, TNIP1, TNKS, TNNT2, TNS2, TOLLIP, TOP1MT, TOR1A, TOX3, TP53, TP53BP1, TP53INP1, TP63, TP73, TPH1, TPH2, TPI1, TPMT, TPO, TPP1, TPST2,
TRA2B, TRADD, TRAF2, TRAF3, TRAF3IP2, TRAF6, TRAFD1, TREH, TREM1, TREM2, TREML1, TREX1, TREX2, TRH, TRHR, TRIB1, TRIB2, TRIM21, TRIM27, TRIM32, TRIM45, TRIP10, TRIP11, TRIP13, TRMT10A,
TRPA1, TRPC1, TRPC2, TRPC3, TRPC5, TRPM2, TRPM4, TRPM6, TRPM7, TRPS1, TRPV1, TRPV4, TRPV5, TSC1, TSC2, TSHR, TSLP, TTC7A, TTN, TTPA, TTR, TUB, TUBB1, TULP3, TUSC2,
TUT4, TWF1, TWIST2, TWSG1, TXNDC2, TXNIP, TYK2, TYMP, TYROBP, TYRP1, UACA, UBB, UBE2B, UBE2Q1, UBE3A, UBE3B, UBE4B, UBR1, UBR3, UBR5, UCN, UCN2, UCN3, UCP1, UCP2,
UCP3, UGT8, UHMK1, UIMC1, ULK2, UMOD, UNC13A, UNC93B1, UNG, UOX, UPK2, UPK3A, UPP1, UQCRFS1, UROS, USH1C, USHBP1, USP1, USP18, USP21, USP22, USP24, USP3, USP33, USP38,
UTP14C, UTRN, UTS2, VAMP3, VAMP7, VAMP8, VANGL2, VASN, VASP, VAV1, VAV2, VAV3, VCAM1, VDR, VEGFA, VEGFB, VEGFC, VGF, VHL, VIL1, VIM, VIP, VIPR1, VIPR2, VKORC1,
VLDLR, VNN1, VPS33A, VPS54, VTCN1, VTN, VWF, WAS, WASF2, WDR1, WDR35, WDR37, WDR47, WDR83, WDTC1, WFS1, WHRN, WNK1, WNK4, WNT2, WRN, WT1, WTAP, WWOX, WWTR1,
XBP1, XDH, XIAP, XIRP2, XK, XPA, XPC, XPNPEP1, XRCC2, XRCC4, XRCC5, XXYLT1, XYLB, XYLT2, YBX1, YDJC, YIPF6, YWHAE, YWHAQ, YY1, ZBTB16, ZBTB20, ZC3H12A, ZC3HC1, ZDHHC13,
ZEB1, ZFAND5, ZFP36, ZFPM1, ZFPM2, ZHX2, ZMPSTE24, ZNF148, ZNF175, ZNF385A, ZNF423, ZNF704
